Organism: Homo sapiens
Source: Enrichr library DisGeNET
Set type: genes associated with a disease
Resource: https://www.disgenet.org

Genes (10):
ATXN3 MORC2 PMP22 HINT1 KCNA3 ADCY5 KCNQ2 PNKD KCNA1 UCHL1

Set: Myokymia
